Disease: Factor VIII measurement
Species: Homo sapiens
Database: DisGeNET, all sources
UMLS: C2825857
Class: Laboratory Procedure

Score 0.1 to 0.3 (15):
ABO, RAB5C, RALGDS, ST3GAL4, MED22, VWF, TMLHE, STAB2, LBH, KIRREL3, TC2N, STKLD1, SCARA5, LINC00583, TMLHE-AS1
